# brachydactyly

Organism: Homo sapiens
Source: Enrichr library OMIM Expanded
Set type: genes associated with a disease
Resource: http://www.omim.org/downloads

Genes (86):
ADCY1, ADCY2, ADCY5, ADORA2A, ADRB2, AHR, AIP, AKAP13, APC, ARHGEF4, ARNT, AXIN2, BMPR1B, BUB1, CAV1, CAV3, CCND1, CDK1, CDX2, CEBPA, CGA, CREB1, CREBBP, CRHR1, CSNK2A1,
CSNK2A2, CTBP1, CTNNB1, CXCR2, DRD1, DRD2, EGFR, EP300, FOS, FUS, GDF5, GIPC1, GNAI2, GNAQ, GNAS, GTF2B, HDAC2, HDAC4, HMGA2, HNF1A, HNF1B, HNF4A, HOXD13, HSP90AA1, IGF1R,
IHH, IQGAP1, JAK1, JAK2, KPNA2, LHB, LHCGR, MEN1, NCOR2, NFKB1, NHERF1, NOG, NR2F1, OPRD1, PDE3A, PIK3R1, PLAG1, POU2F1, PPARA, PPP2CA, PRKACA, PTGIR, PTK2, PTPN13, PTPRK,
PTPRU, RELA, RGS18, ROR2, SMAD1, STAT3, TFAP2A, THRA, TSHB, TSHR, VIPR1
